Organism: Homo sapiens
Source: Harmonizome
Gene-disease associations curated from genetic association studies

## diabetes mellitus, type 1; diabetes mellitus, type 2; diabetic nephropathies
disease cluster belonging to disease group unknown (Genetic Association Database)
Genes: AKR1B1, NPHS1

## adenocarcinoma; carcinoma, small cell; carcinoma, squamous cell; lung neoplasms; neoplasm of lung ; small cell carcinoma of lung; squamous cell carcinoma
disease cluster belonging to disease group cancer (Genetic Association Database)
Genes: ERCC2, XRCC1

## obesity and type 2 diabetes
disease cluster belonging to disease group metabolic (Genetic Association Database)
Genes: ADRB2

## pulmonary tuberculosis
A tuberculosis that is a contagious disease located_in lungs. The infection has_symptom fever, has_symptom cough, has_symptom difficulty in breathing, has_symptom inflammatory infiltrations, has_symptom formation of tubercles, has_symptom caseation, has_symptom pleural effusion, and has_symptom fibrosis. (Human Disease Ontology, DOID_2957)
Genes: HLA-DRB1, VDR

## breast neoplasms; mammary neoplasms; neoplasms, multiple primary; ovarian neoplasm; ovarian neoplasms
disease cluster belonging to disease group cancer (Genetic Association Database)
Genes: BRCA1, BRCA2, CHEK2

## recurrent aphthous stomatitis
disease cluster belonging to disease group other (Genetic Association Database)
Genes: NOS3

## gastritis; helicobacter infections; metaplasia
disease cluster belonging to disease group infection (Genetic Association Database)
Genes: COMT

## multiple endocrine neoplasia type 1; pancreatic neoplasm; pancreatic neoplasms; parathyroid neoplasms
disease cluster belonging to disease group cancer (Genetic Association Database)
Genes: MEN1

## schizophrenia; mental retardation
disease cluster belonging to disease group psych (Genetic Association Database)
Genes: MED12

## dna repair capacity
disease cluster belonging to disease group unknown (Genetic Association Database)
Genes: ERCC2, XPC, XRCC1

## oxidative injury
disease cluster belonging to disease group other (Genetic Association Database)
Genes: MPO, SOD2

## body weight; bulimia; starvation
disease cluster belonging to disease group unknown (Genetic Association Database)
Genes: BDNF

## apoplexy; stroke; thrombosis
disease cluster belonging to disease group cardiovascular (Genetic Association Database)
Genes: F2, F5, SERPINE1

## lymphoma, large b-cell, diffuse; lymphoma, large-cell, diffuse
disease cluster belonging to disease group cancer (Genetic Association Database)
Genes: FCGR3A, GSTM1, GSTP1, GSTT1, TP53

## il-1beta
disease cluster belonging to disease group immune (Genetic Association Database)
Genes: TNF

## cardiovascular diseases; fam hyperbetalipoproteinaemia; hyperlipoproteinemia type ii
disease cluster belonging to disease group cardiovascular (Genetic Association Database)
Genes: APOB, CETP, F2, LDLR

## asymptomatic diseases; cyst; cysts; liver diseases
disease cluster belonging to disease group unknown (Genetic Association Database)
Genes: PRKCSH, SEC63

## cerebral circulation in smokers
disease cluster belonging to disease group cardiovascular (Genetic Association Database)
Genes: NOS3

## carisoprodol metabolism
disease cluster belonging to disease group pharmacogenomic (Genetic Association Database)
Genes: CYP2C19

## down syndrome; heart defects, congenital
disease cluster belonging to disease group developmental (Genetic Association Database)
Genes: MTHFR

## hypercholesterolemia; myocardial infarction; ventricular dysfunction, left
disease cluster belonging to disease group metabolic (Genetic Association Database)
Genes: ACE

## thrombin-activatable fibrinolysis inhibitor levels
disease cluster belonging to disease group hematological (Genetic Association Database)
Genes: CPB2

## rheumatoid arthritis; crohn's disease; diabetes, type 1; celiac disease
disease cluster belonging to disease group immune (Genetic Association Database)
Genes: PADI4, PDCD1, PTPN22, SLC22A4

## cutaneous malignant melanoma.
disease cluster belonging to disease group cancer (Genetic Association Database)
Genes: TGFA

## albuminuria; chronic renal failure; diabetes mellitus type ii; diabetes mellitus, insulin-dependent; diabetes mellitus, type 1; diabetes mellitus, type 2; diabetic nephropathies; diabetic nephropathy; glycosuria; kidney failure, chronic; proteinuria
disease cluster belonging to disease group unknown (Genetic Association Database)
Genes: HNF1A

## heart diseases; inflammation; myocardial infarction
disease cluster belonging to disease group cardiovascular (Genetic Association Database)
Genes: CACNA1C, CHRM2, CNR1, HTR2A, VCAM1, VWF

## cystic fibrosis; growth disorders; nutrition disorders
disease cluster belonging to disease group other (Genetic Association Database)
Genes: CFTR

## conjunctivitis; epidermal necrolysis, toxic; stevens-johnson syndrome; toxic epidermal necrolysis
disease cluster belonging to disease group vision (Genetic Association Database)
Genes: HLA-A, HLA-B, HLA-C

## hyperparathyroidism, secondary; kidney failure, chronic
disease cluster belonging to disease group unknown (Genetic Association Database)
Genes: CASR

## anxiety-related traits
disease cluster belonging to disease group psych (Genetic Association Database)
Genes: SLC6A4


Collection: GAD Gene-Disease Associations
